Organism: Rattus norvegicus
Source: miEAA, MNDR mature

microRNAs (1):
rno-miR-466b-5p

microRNA set: Corneal injuries
